Gene list: CYP51A1-AS1
Species: Homo sapiens
Database: Enrichr library lncHUB lncRNA Co-Expression
Set type: genes whose expression correlates most with the named gene across public RNA-seq samples
Resource: https://amp.pharm.mssm.edu/lnchub/

Genes (100):
- VPS37D (VPS37D subunit of ESCRT-I)
- GET3 (guided entry of tail-anchored proteins factor 3, ATPase)
- TNPO2 (transportin 2)
- ZNF709 (zinc finger protein 709)
- VPS50 (VPS50 subunit of EARP/GARPII complex)
- SGCE (sarcoglycan epsilon)
- AMN1 (antagonist of mitotic exit network 1 homolog)
- AKAP9 (A-kinase anchoring protein 9)
- GATAD1 (GATA zinc finger domain containing 1)
- ZNF467 (zinc finger protein 467)
- ZNF414 (zinc finger protein 414)
- LZTS3 (leucine zipper tumor suppressor family member 3)
- CDK6 (cyclin dependent kinase 6)
- DOK5 (docking protein 5)
- ARIH2OS (ARIH2 opposite strand lncRNA)
- PSTK (phosphoseryl-tRNA kinase)
- PEX1 (peroxisomal biogenesis factor 1)
- PSAT1 (phosphoserine aminotransferase 1)
- SRGAP3 (SLIT-ROBO Rho GTPase activating protein 3)
- TSSK6 (testis specific serine kinase 6)
- SLC25A33 (solute carrier family 25 member 33)
- TMEM221 (transmembrane protein 221)
- ZKSCAN5 (zinc finger with KRAB and SCAN domains 5)
- DBF4 (DBF4-CDC7 kinase regulatory subunit)
- ZNF503 (zinc finger protein 503)
- ATP5MF (ATP synthase membrane subunit f)
- WIZ (WIZ zinc finger)
- C2orf42 (chromosome 2 open reading frame 42)
- ZNF738 (zinc finger protein 738)
- MPLKIP (M-phase specific PLK1 interacting protein)
- CTXN1 (cortexin 1)
- ACTR3B (actin related protein 3B)
- FAM90A1 (family with sequence similarity 90 member A1)
- LRRD1 (leucine rich repeats and death domain containing 1)
- FAM181A (family with sequence similarity 181 member A)
- ZNF835 (zinc finger protein 835)
- OR7G3 (olfactory receptor family 7 subfamily G member 3)
- STMP1 (short transmembrane mitochondrial protein 1)
- TEX22 (testis expressed 22)
- ST7 (suppression of tumorigenicity 7)
- SOX17 (SRY-box transcription factor 17)
- ZMYM3 (zinc finger MYM-type containing 3)
- CT45A1 (cancer/testis antigen family 45 member A1)
- CASTOR2 (cytosolic arginine sensor for mTORC1 subunit 2)
- CHERP (calcium homeostasis endoplasmic reticulum protein)
- NPAS3 (neuronal PAS domain protein 3)
- TAS2R14 (taste 2 receptor member 14)
- MED26 (mediator complex subunit 26)
- SOX12 (SRY-box transcription factor 12)
- MED25 (mediator complex subunit 25)
- PRDX2 (peroxiredoxin 2)
- USP42 (ubiquitin specific peptidase 42)
- ZBED8L (ZBED8 like)
- GTPBP10 (GTP binding protein 10)
- LRFN1 (leucine rich repeat and fibronectin type III domain containing 1)
- CT45A3 (cancer/testis antigen family 45 member A3)
- OSGEPL1 (O-sialoglycoprotein endopeptidase like 1)
- NR2F6 (nuclear receptor subfamily 2 group F member 6)
- MSI1 (musashi RNA binding protein 1)
- SYCE2 (synaptonemal complex central element protein 2)
- ZIC1 (Zic family zinc finger 1)
- RBM48 (RNA binding motif protein 48)
- ZIC4 (Zic family zinc finger 4)
- SDHAF3 (succinate dehydrogenase complex assembly factor 3)
- BRD4 (bromodomain containing 4)
- ZNF777 (zinc finger protein 777)
- FAM133B (family with sequence similarity 133 member B)
- FAM218A (family with sequence similarity 218 member A)
- M1AP (meiosis 1 associated protein)
- RHEB (Ras homolog, mTORC1 binding)
- PRR7 (proline rich 7, synaptic)
- KRIT1 (KRIT1 ankyrin repeat containing)
- FZD3 (frizzled class receptor 3)
- ATP5MF-PTCD1 (ATP5MF-PTCD1 readthrough)
- MPPED2 (metallophosphoesterase domain containing 2)
- IRF2BP1 (interferon regulatory factor 2 binding protein 1)
- ABHD8 (abhydrolase domain containing 8)
- POLR2J (RNA polymerase II subunit J)
- ZNF501 (zinc finger protein 501)
- UBE2D4 (ubiquitin conjugating enzyme E2 D4)
- NACC1 (nucleus accumbens associated 1)
- ZCRB1 (zinc finger CCHC-type and RNA binding motif containing 1)
- MTERF1 (mitochondrial transcription termination factor 1)
- SLC25A40 (solute carrier family 25 member 40)
- ANKIB1 (ankyrin repeat and IBR domain containing 1)
- AGBL5 (AGBL carboxypeptidase 5)
- FAM171A2 (family with sequence similarity 171 member A2)
- MOSPD3 (motile sperm domain containing 3)
- BET1 (Bet1 golgi vesicular membrane trafficking protein)
- THAP8 (THAP domain containing 8)
- CRYBB2 (crystallin beta B2)
- KLHL14 (kelch like family member 14)
- THAP10 (THAP domain containing 10)
- MAPK8IP1 (mitogen-activated protein kinase 8 interacting protein 1)
- CYP51A1 (cytochrome P450 family 51 subfamily A member 1)
- LIPT2 (lipoyl(octanoyl) transferase 2)
- ETFBKMT (electron transfer flavoprotein subunit beta lysine methyltransferase)
- IRF2BPL (interferon regulatory factor 2 binding protein like)
- ADGRL1 (adhesion G protein-coupled receptor L1)
- NTN3 (netrin 3)
